THAP9 (THAP domain containing 9)
Homo sapiens, ChEA3, Enrichr query co-occurrence library

Content: the 300 genes that most often appear with the factor in gene lists submitted for enrichment analysis

Co-occurring genes (296):
NCOA3, EGR1, POLR1B, LRIG1, DMTF1, PTBP2, ARHGAP42, PIGU, PMAIP1, EPRS1, HOOK1, COLEC11, FZD9, MATR3, POLR1G, CENPU, ZNF92, HNRNPU, B3GNT2, RNF138, CTDSP2, CHEK2, CHD6, PDPK1, CDC7,
MTF2, BHLHE40, PKN1, CENPF, BRCA2, MIS18BP1, CISD2, SMARCAD1, FANCL, KIF20B, LCOR, EFNA2, UNG, AURKB, CENPQ, HOOK2, ZNF518A, COASY, DEK, DLGAP5, SLC7A11, DNA2, SEMA6A, KIF11, NASP,
HERC5, ARRDC3, CENPCP1, POPDC1, ZBTB10, CADPS2, PLK4, EXO1, FNBP1L, ZZZ3, SIRT1, FEM1C, ZNF273, XPO1, BAZ2B, SKIL, CEBPZ, KRR1, CCDC138, MSH6, SMC3, GDF15, HAUS6, SMARCA5, TET1,
ZNF184, ZNF608, SLC19A2, KLHL24, PNPT1, ZSCAN16, PHIP, BCLAF1, USP25, NUF2, KBTBD8, GCLC, G2E3, CENPH, ZNF267, TOP2A, ZNF10, CHD7, SRSF10, PCF11, SP4, HOMER1, CLIC4, CXCR4, KIF14,
S100PBP, STMN1, CKS2, ZNF146, GCA, PARD6B, FAM169A, CELSR1, ECT2, SASS6, IGF2BP3, PAIP2B, ZBTB33, SORBS1, RCOR2, ZNF708, TFAM, CDC25A, TRIM36, ZNF138, HHAT, PPP1R15B, MCM2, SLC16A1, DNAJB4,
TIA1, GPR19, LRPPRC, PSAT1, ZNF85, SGK3, NFYB, MRPL36, HBP1, RPAP3, ZNF107, N4BP2, NAA15, CDK6, PXDN, BMAL1, TTK, DDIT4, ZNF253, ASPM, IVNS1ABP, DTL, USP53, POLA1, ARID5B,
BCL11A, WDHD1, ZNF480, RB1CC1, SUV39H2, SMC4, SNX16, CCNE2, DLEC1, SCML2, ATAD5, RFC4, RFX3, HELLS, SMARCC1, JMJD1C, CDK1, SPAST, FANCA, POU2F1, INSL6, PATJ, PSIP1, MBTD1, RMI1,
TMA16, KNL1, E2F5, VSIG2, USP1, H2AC6, DHX15, NEK7, LBR, MYEF2, PDE4DIP, TXNIP, PNISR, ZMYM1, MAD2L1, FGFR1, TAF1D, RSL24D1, ERCC6L, LARP4, SRSF3, DST, GINS1, MELTF, ERRFI1,
CBR4, SMC6, MYC, ABCB1, KLF9, ZGRF1, QKI, PTP4A3, DDR2, PGAP1, PRKCSH, ARRDC4, CEP57, HASPIN, MTHFD1, ZNF684, ZNF678, ZNF93, BARD1, THNSL1, NR4A2, CA2, ID2, VRK1, RPS24,
ZFP36L2, FOXN2, FAM135A, ATF3, RIMKLB, BLM, TEX9, DDIT3, CHD1, LONP1, ZNF24, PANK1, EPB41, POLI, VLDLR, MYBL1, TPX2, PROM1, NUP54, DMD, PRP4K, SOCS6, KIF21A, BRWD1, CEP44,
ZNF354A, ZNF620, ZNF682, SERPINB8, E2F8, WEE1, BCOR, ETAA1, RICTOR, TGIF1, DUSP5, CDC37L1, METAP2, ZNF493, NAP1L1, UBE2T, OIP5, PLCH1, MDN1, AASS, NFE2L3, MTHFD2, CKAP2, ANLN, SLC16A9,
ZFYVE16, DEPDC1B, NR1D2, PAXBP1, STXBP3, ASF1A, TBL1XR1, BBS10, RGS2, KNTC1, SINHCAF, HNRNPC, SACS, NUP155, DUSP12, LIFR, WDR89, QSER1, CDCA7, CCNA2, RAVER2
